# muscle organ development (GO:0007517)

Organism: Drosophila melanogaster
Source: FlyEnrichr library GO Biological Process 2018
Set type: genes annotated to a Gene Ontology biological process

Genes (42):
- Mhc (Myosin heavy chain)
- pcs (parcas)
- lbl (ladybird late)
- wap (wings apart)
- rt (rotated abdomen)
- wupA (wings up A)
- slou (slouch)
- mbl (muscleblind)
- eve (even skipped)
- retn (retained)
- SmD3 (Small ribonucleoprotein particle protein SmD3)
- lmd (lame duck)
- Dys (Dystrophin)
- ap (apterous)
- ewg (erect wing)
- jeb (jelly belly)
- Wnt2 (Wnt oncogene analog 2)
- Dr (Drop)
- Kr (Kruppel)
- nau (nautilus)
- Vrp1 (Verprolin 1)
- kon (kon-tiki)
- salm (spalt major)
- tw (twisted)
- Alk (Anaplastic lymphoma kinase)
- raptor (raptor)
- lbe (ladybird early)
- up (upheld)
- Drgx (Dorsal root ganglia homeobox)
- ed (echinoid)
- sls (sallimus)
- Grip (Glutamate receptor interacting protein)
- how (held out wings)
- sr (stripe)
- htl (heartless)
- atl (atlastin)
- Mef2 (Myocyte enhancer factor 2)
- HLH54F (HLH54F)
- Tsp (Thrombospondin)
- fru (fruitless)
- mys (myospheroid)
- bap (bagpipe)
